# regulation of cholesterol import

Organism: Rattus norvegicus
Source: Gene Ontology annotations
Aspect: biological process
Evidence codes: ISO sequence orthology; ISS sequence or structural similarity

Any process that modulates the rate, frequency or extent of cholesterol import. Cholesterol import is the directed movement of cholesterol into a cell or organelle.

Genes annotated directly (2):
- Lamtor1 (late endosomal/lysosomal adaptor, MAPK and MTOR activator 1): involved in, ISS; ISO
- Lamtor1l1 (late endosomal/lysosomal adaptor, MAPK and MTOR activator 1 like 1): involved in, ISS; ISO

Further genes annotated to more specific terms (8):
Adipoq, Apoa2, Apoc3, Commd1, Lrp1, Mpo, Scp2, Washc1

Identifier: GO:0060620
Parent terms: is a regulation of cholesterol transport
Regulates: regulates cholesterol import
Child terms with annotated genes: negative regulation of cholesterol import (3); positive regulation of cholesterol import (5)
